Set: xenobiotic transport
Species: Homo sapiens
Database: Harmonizome dataset GO Biological Process Annotations 2025
Description: The directed movement of a xenobiotic, a compound foreign to living organisms, into, out of or within a cell, or between cells, by means of some agent such as a transporter or pore. (Gene Ontology, GO_0042908)
Link: http://amigo.geneontology.org/amigo/term/GO:0042908
Set type: biological process
Association: gene-biological process associations from curated gene annotations
Measurement: association by literature curation

Genes (21):
ABCA3 ABCA8 ABCB1 ABCC1 ABCC11 ABCC2 ABCC3 ABCC5 ABCG2 GJA1 NR1I2 SLC15A2 SLC22A1 SLC22A2 SLC22A3 SLC22A4 SLC29A4 SLC31A1 SLC47A1 SLC67A1 SLC7A5
